pyridine nucleotide biosynthetic process
Homo sapiens, Harmonizome dataset GO Biological Process Annotations 2015

The chemical reactions and pathways resulting in the formation of a pyridine nucleotide, a nucleotide characterized by a pyridine derivative as a nitrogen base. (Gene Ontology, GO_0019363)

Link: http://amigo.geneontology.org/amigo/term/GO:0019363
Set type: biological process

Genes (18):
- NADK2 (NAD kinase 2, mitochondrial)
- QPRT (quinolinate phosphoribosyltransferase)
- PNP (purine nucleoside phosphorylase)
- KMO (kynurenine 3-monooxygenase)
- ME1 (malic enzyme 1)
- HAAO (3-hydroxyanthranilate 3,4-dioxygenase)
- NMNAT1 (nicotinamide nucleotide adenylyltransferase 1)
- NAPRT (nicotinate phosphoribosyltransferase)
- ASPDH (aspartate dehydrogenase domain containing)
- NADK (NAD kinase)
- NMRK1 (nicotinamide riboside kinase 1)
- NMNAT3 (nicotinamide nucleotide adenylyltransferase 3)
- KYNU (kynureninase)
- NAMPT (nicotinamide phosphoribosyltransferase)
- NADSYN1 (NAD synthetase 1)
- NMRK2 (nicotinamide riboside kinase 2)
- AFMID (arylformamidase)
- NMNAT2 (nicotinamide nucleotide adenylyltransferase 2)
